Organism: Homo sapiens
Source: Gene Ontology annotations
Aspect: biological process
Evidence codes: IEA electronic annotation; IMP mutant phenotype; ISS sequence or structural similarity

Genes annotated directly (3):
- ARG2 (arginase 2): involved in, IEA
- MEFV (MEFV innate immunity regulator, pyrin): involved in, IMP PMID:20041150
- SIRPA (signal regulatory protein alpha): involved in, ISS (occurs in macrophage; part of cellular response to lipopolysaccharide)

GO term: negative regulation of macrophage inflammatory protein 1 alpha production
Any process that stops, prevents, or reduces the frequency, rate, or extent of production of macrophage inflammatory protein 1 alpha.
Identifier: GO:0071641
Synonyms: negative regulation of CCL3 production; negative regulation of chemokine (C-C motif) ligand 3 production; negative regulation of MIP-1a production
Parent terms: is a negative regulation of chemokine production; is a regulation of macrophage inflammatory protein 1 alpha production
Regulates: negatively regulates macrophage inflammatory protein-1 alpha production
